GO term: glycogen catabolic process
Species: Canis lupus familiaris
Database: Gene Ontology annotations
Description: The chemical reactions and pathways resulting in the breakdown of glycogen, a polydisperse, highly branched glucan composed of chains of D-glucose residues.
Identifier: GO:0005980
Synonyms: glycogen breakdown; glycogen catabolism; glycogen degradation; glycogenolysis
Parent terms: is a glycogen metabolic process; is a glucan catabolic process
Child terms with annotated genes: glycophagy (10)
Aspect: biological process
Evidence codes: IBA biological aspect of ancestor; IEA electronic annotation

Genes annotated directly (4):
- PYGM (glycogen phosphorylase, muscle associated): involved in, IBA; IEA
- AGL (amylo-alpha-1, 6-glucosidase, 4-alpha-glucanotransferase): involved in, IEA; IBA
- GAA (alpha glucosidase): involved in, IBA; IEA
- PYGL (glycogen phosphorylase L): involved in, IBA; IEA

Genes annotated directly: involved in, IEA (6):
- PGM2 (phosphoglucomutase 2)
- PHKA1 (phosphorylase kinase regulatory subunit alpha 1)
- PHKG1 (phosphorylase kinase catalytic subunit gamma 1)
- PHKG2 (phosphorylase kinase catalytic subunit gamma 2)
- PYGB (glycogen phosphorylase B)
- STBD1 (starch binding domain 1)

Further genes annotated to more specific terms (8):
ATG12 ATG2A ATG2B ATG3 RB1CC1 WDR45B WIPI1 WIPI2
